# Transient myeloproliferative syndrome

Organism: Homo sapiens
Source: Human Phenotype Ontology gene annotations

A unique clonal neoplastic disorder that is linked to trisomy 21, is restricted to neonatal period, and spontaneously regresses. It often has characteristics of megakaryocytic lineage and is associated with GATA1 mutations in myeloblasts.

Genes with this phenotype in their diseases (1):
- GATA1 (GATA binding protein 1): transient myeloproliferative syndrome (OMIM:159595)

Identifier: HP:0005534
Synonyms: TMD; Transient leukaemia of Down syndrome; Transient leukemia of Down syndrome; Transient myeloproliferative disorder
Parent terms: is a Myeloproliferative disorder
